PD226034
Homo sapiens, Probes & Drugs

Targets (4):
- HSD17B10 (hydroxysteroid 17-beta dehydrogenase 10): biochemical pActivity 5.2
- HPGD (15-hydroxyprostaglandin dehydrogenase): biochemical pActivity 4.5
- ALDH1A1 (aldehyde dehydrogenase 1 family member A1): biochemical pActivity 5.35
- AMPC: biochemical pActivity 5.4
